Disease: large congenital melanocytic nevus
Species: Xenopus tropicalis
Database: Alliance of Genome Resources disease annotations
Description: A skin disease characterized by the presence at birth of a pigmented skin lesion composed of melanocytes of more than 20 cm in projected adult diameter that has material basis in somatic mutation in the NRAS gene on chromosome 11p15.5.
Identifier: DOID:0111359
Synonyms: CMNS; congenital melanocytic nevus syndrome, somatic; congenital pigmented nevus; Giant congenital melanocytic nevus; GIANT CONGENITAL PIGMENTED NEVUS; giant pigmented hairy nevus
Parent terms: is a physical disorder; is a Skin Neoplasms; is a Pigmented Nevus
Evidence codes: IEA electronic annotation

Associated genes (2):
- hras (HRas proto-oncogene, GTPase): implicated via orthology, IEA based on HRAS (Hsa)
- nras (neuroblastoma RAS viral (v-ras) oncogene homolog): implicated via orthology, IEA based on NRAS (Hsa)
